lung proximal/distal axis specification (GO:0061115)
Mus musculus, miEAA, GO Annotations indirect mature

microRNAs (7):
mmu-miR-17-5p, mmu-miR-185-5p, mmu-miR-1943-5p, mmu-miR-20a-5p, mmu-miR-31-5p, mmu-miR-3473a, mmu-miR-882
